# TTK (TTK protein kinase)

Organism: Homo sapiens
Source: KEA3, PhosphoSitePlus 2021 library
Content: substrates from PhosphoSitePlus

Substrates (15):
CDCA8, HSP90AA1, BUB1B, SLC4A4, BLM, ARHGEF17, ABL1, NCAPH2, TTK, MAD1L1, HSPA9, MAP4, RMI2, USP16, CHEK2
